Organism: Mus musculus
Source: Alliance of Genome Resources curated wild-type expression
Aspect: anatomical structure

Genes expressed here (1):
- Tmem100 (transmembrane protein 100): (TS13, RNA in situ) PMID:22008794; (TS14, RNA in situ) PMID:22008794

Further genes annotated to more specific terms (2):
Cd44, Tgfb2

Structure: 1st branchial membrane
Identifier: EMAPA:16121
Parent terms: is a branchial arch membrane; part of 1st branchial arch
Child terms with annotated genes: 1st branchial membrane endoderm (2)
